# punctate cataract

Organism: Homo sapiens
Source: Harmonizome dataset HPO Gene-Disease Associations
Set type: phenotype
Association: gene-phenotype associations by mapping disease genes to disease phenotypes
Measurement: association by data aggregation

A type of cataract with punctate opacities of the lens. (Human Phenotype Ontology, HP_0007648)

Genes (7):
BEST1 CRYBB2 FTL GJA8 HSF4 MAF SEC23A

Link: http://compbio.charite.de/hpoweb/showterm?id=HP:0007648
